Organism: Homo sapiens
Source: Probes & Drugs

Targets (4):
- SMN1 (survival of motor neuron 1, telomeric): biochemical pActivity 8.49
- MAPK1 (mitogen-activated protein kinase 1): biochemical pActivity 5.2
- HPGD (15-hydroxyprostaglandin dehydrogenase): biochemical pActivity 5.5
- HSD17B10 (hydroxysteroid 17-beta dehydrogenase 10): biochemical pActivity 4.5

Compound: PD229396
